# positive regulation of Wnt protein secretion

Organism: Mus musculus
Source: Gene Ontology annotations
Aspect: biological process
Evidence codes: IBA biological aspect of ancestor; IEA electronic annotation; IMP mutant phenotype; ISO sequence orthology; ISS sequence or structural similarity

Any process that activates or increases the frequency, rate or extent of the controlled release of a Wnt protein from a cell.

Genes annotated directly (5):
- Ptpn23 (protein tyrosine phosphatase, non-receptor type 23): involved in, IEA; ISO
- Tmem132a (transmembrane protein 132A): acts upstream of or within, IMP (has input Wnt3a) PMID:33324648; IMP (has input Wnt5a) PMID:33324648
- Tmem181a (transmembrane protein 181A): involved in, IBA
- Vps35 (VPS35 retromer complex component): involved in, IMP (has input Wnt3a; has input Wnt5a) PMID:18160348
- Wls (wntless WNT ligand secretion mediator): involved in, IEA; ISO; ISS (part of positive regulation of Wnt signaling pathway) PMID:16678096

Identifier: GO:0061357
Parent terms: is a positive regulation of cell communication; is a positive regulation of signaling; is a positive regulation of protein secretion; is a regulation of Wnt protein secretion
Regulates: positively regulates Wnt protein secretion
